# Ctdspl2

Organism: Mus musculus
Source: miEAA, NPInter mature

microRNAs (14):
- mmu-miR-128-3p
- mmu-miR-181a-5p
- mmu-miR-181b-5p
- mmu-miR-181d-5p
- mmu-miR-1961
- mmu-miR-200b-3p
- mmu-miR-202-3p
- mmu-miR-3099-3p
- mmu-miR-325-3p
- mmu-miR-429-3p
- mmu-miR-466f-3p
- mmu-miR-501-3p
- mmu-miR-872-3p
- mmu-miR-98-5p
